Organism: Homo sapiens
Source: Enrichr library Achilles fitness
Set type: genes whose shRNA knockdown changes the fitness of a cancer cell line more than in other lines
Resource: http://www.broadinstitute.org/achilles

Fitness increased (116):
- TAS2R5 (taste 2 receptor member 5)
- TRIM24 (tripartite motif containing 24)
- MCM2 (minichromosome maintenance complex component 2)
- SLX1B-SULT1A4 (SLX1B-SULT1A4 readthrough (NMD candidate))
- HMGN1 (high mobility group nucleosome binding domain 1)
- SLX1A-SULT1A3 (SLX1A-SULT1A3 readthrough (NMD candidate))
- STAT5A (signal transducer and activator of transcription 5A)
- DDX19B (DEAD-box helicase 19B)
- EBF1 (EBF transcription factor 1)
- POU5F1 (POU class 5 homeobox 1)
- SULT1A4 (sulfotransferase family 1A member 4)
- PTPN12 (protein tyrosine phosphatase non-receptor type 12)
- FER (FER tyrosine kinase)
- TEC (tec protein tyrosine kinase)
- LILRA3 (leukocyte immunoglobulin like receptor A3)
- RNASE8 (ribonuclease A family member 8)
- IL16 (interleukin 16)
- CYP26A1 (cytochrome P450 family 26 subfamily A member 1)
- SBNO1 (strawberry notch homolog 1)
- PDCD1 (programmed cell death 1)
- TAS1R2 (taste 1 receptor member 2)
- IKBKG (inhibitor of nuclear factor kappa B kinase regulatory subunit gamma)
- CASP8 (caspase 8)
- PLAGL2 (PLAG1 like zinc finger 2)
- SUPT16H (SPT16 homolog, facilitates chromatin remodeling subunit)
- DYRK1B (dual specificity tyrosine phosphorylation regulated kinase 1B)
- FOXI1 (forkhead box I1)
- PCDHA4 (protocadherin alpha 4)
- SULT1A3 (sulfotransferase family 1A member 3)
- PAPPA (pappalysin 1)
- NFATC3 (nuclear factor of activated T cells 3)
- RPH3A (rabphilin 3A)
- FBN2 (fibrillin 2)
- RAB35 (RAB35, member RAS oncogene family)
- SOHLH1 (spermatogenesis and oogenesis specific basic helix-loop-helix 1)
- RNF212 (ring finger protein 212)
- CCKBR (cholecystokinin B receptor)
- NLRP3 (NLR family pyrin domain containing 3)
- PARP6 (poly(ADP-ribose) polymerase family member 6)
- PRDX1 (peroxiredoxin 1)
- POU2AF1 (POU class 2 homeobox associating factor 1)
- SLC5A3 (solute carrier family 5 member 3)
- SF3B4 (splicing factor 3b subunit 4)
- BCR (BCR activator of RhoGEF and GTPase)
- GPR160 (G protein-coupled receptor 160)
- MPL (MPL proto-oncogene, thrombopoietin receptor)
- UBE4B (ubiquitination factor E4B)
- CCL25 (C-C motif chemokine ligand 25)
- PSMD4 (proteasome 26S subunit ubiquitin receptor, non-ATPase 4)
- HNMT (histamine N-methyltransferase)
- OR56B1 (olfactory receptor family 56 subfamily B member 1)
- TSC1 (TSC complex subunit 1)
- HNRNPU (heterogeneous nuclear ribonucleoprotein U)
- ZFP64 (ZFP64 zinc finger protein)
- CCL7 (C-C motif chemokine ligand 7)
- PITPNM1 (phosphatidylinositol transfer protein membrane associated 1)
- DUS1L (dihydrouridine synthase 1 like)
- ZNF780B (zinc finger protein 780B)
- AASDHPPT (aminoadipate-semialdehyde dehydrogenase-phosphopantetheinyl transferase)
- WFDC11 (WAP four-disulfide core domain 11)
- DMAC2L (distal membrane arm assembly component 2 like)
- CYBA (cytochrome b-245 alpha chain)
- FKBP9 (FKBP prolyl isomerase 9)
- SOX30 (SRY-box transcription factor 30)
- HNRNPLL (heterogeneous nuclear ribonucleoprotein L like)
- LCK (LCK proto-oncogene, Src family tyrosine kinase)
- HMSD (histocompatibility minor serpin domain containing)
- PGAM1 (phosphoglycerate mutase 1)
- SYCP2L (synaptonemal complex protein 2 like)
- HLA-DQB2 (major histocompatibility complex, class II, DQ beta 2)
- ENTPD3 (ectonucleoside triphosphate diphosphohydrolase 3)
- EPM2A (EPM2A glucan phosphatase, laforin)
- ALDH8A1 (aldehyde dehydrogenase 8 family member A1)
- ZNF485 (zinc finger protein 485)
- CIRSR (corepressor of RBPJ and splicing regulator)
- APBB3 (amyloid beta precursor protein binding family B member 3)
- CPAP (centrosome assembly and centriole elongation protein)
- GPR155 (G protein-coupled receptor 155)
- SIX4 (SIX homeobox 4)
- HHEX (hematopoietically expressed homeobox)
- POLR2J2 (RNA polymerase II subunit J2)
- CPA4 (carboxypeptidase A4)
- TSC2 (TSC complex subunit 2)
- RAB5B (RAB5B, member RAS oncogene family)
- JUNB (JunB proto-oncogene, AP-1 transcription factor subunit)
- ABCB1 (ATP binding cassette subfamily B member 1)
- BCHE (butyrylcholinesterase)
- USP2 (ubiquitin specific peptidase 2)
- GRIA2 (glutamate ionotropic receptor AMPA type subunit 2)
- ZNF91 (zinc finger protein 91)
- S1PR3 (sphingosine-1-phosphate receptor 3)
- DDX6 (DEAD-box helicase 6)
- GYS2 (glycogen synthase 2)
- POLR2J3 (RNA polymerase II subunit J3)
- UTRN (utrophin)
- POFUT2 (protein O-fucosyltransferase 2)
- NOP16 (NOP16 nucleolar protein)
- DCP1A (decapping mRNA 1A)
- POU5F1B (POU class 5 homeobox 1B)
- BIRC8 (baculoviral IAP repeat containing 8)
- NAT8 (N-acetyltransferase 8 (putative))
- ITGB3BP (integrin subunit beta 3 binding protein)
- TLE1 (TLE family member 1, transcriptional corepressor)
- ILF2 (interleukin enhancer binding factor 2)
- IFNA2 (interferon alpha 2)
- POLL (DNA polymerase lambda)
- XBP1 (X-box binding protein 1)
- RMC1 (regulator of MON1-CCZ1)
- ADAM29 (ADAM metallopeptidase domain 29)
- F3 (coagulation factor III, tissue factor)
- MITF (melanocyte inducing transcription factor)
- CLCA1 (chloride channel accessory 1)
- SLC35E2B (solute carrier family 35 member E2B)
- PCDHAC1 (protocadherin alpha subfamily C, 1)
- PARP14 (poly(ADP-ribose) polymerase family member 14)
- ZMYM1 (zinc finger MYM-type containing 1)

Fitness decreased (128):
CFD, NUP54, CPE, PSMC5, LTB4R, GFOD1, RPS6, MED9, HOXD11, SOX7, COPE, PMM1, TOMM40, EPRS1, MFAP1, WNK1, CRYBB2, ATP5F1EP2, LOC728554, PRR15L, PPAN-P2RY11, AP2S1, GPN3, OR13A1, PSMD8,
MED30, ABCB7, GJA3, PPP2R3B, PPP2CA, TIMM50, IQGAP1, SMARCA4, HNF1B, LCN15, CYP2D6, DDX39B, SRSF3, TPCN2, DRD4, URI1, CCT5, DOCK5, EIF2B1, CBX7, RFX1, NXF1, POLR2A, PHB2, PPP3CA,
WDR18, NFIC, POMC, EIF5AL1, RAP2C, ICAM4, ATP5F1A, IGF1R, SLC39A7, FAU, POLR2B, ATP5PD, AIRE, FOXK1, EIF2B4, GTPBP3, TMED2, EIF5A, KLHL9, NME1-NME2, MTA1, SKA2, EIF2B3, TSC22D2, RPP40,
P2RY11, NDUFB7, ACTB, ATP6V1G2-DDX39B, SCNN1G, PPP2R3A, FUBP3, ATP5MF-PTCD1, DIO2, CST11, LOC93432, MAX, RGL4, IRS2, ABCC11, SLC13A1, MED20, HMGB1, THOC3, PRSS30P, MED1, TIPRL, PSMC4, EGR2, FOXA1,
RYR2, FOXD3, PSMA7, HRK, EIF4E, CBR3, EIF4A1, EGLN1, PARP10, KRT18, CDCA8, HSPD1, KLK8, MED14, NPHP4, MAP3K21, USP1, NAA15, ATP2A2, TCF3, POLR1C, DGKQ, EAF2, SEC13, JAG2,
TCN2, NID1, NECTIN4

Gene list: NCIH1437-lung
